Organism: Homo sapiens
Source: Human Phenotype Ontology gene annotations

Genes with this phenotype in their diseases (3):
- ABCC6 (ATP binding cassette subfamily C member 6): autosomal recessive inherited pseudoxanthoma elasticum (OMIM:264800)
- XYLT2 (xylosyltransferase 2): autosomal recessive inherited pseudoxanthoma elasticum (OMIM:264800)
- XYLT1 (xylosyltransferase 1): autosomal recessive inherited pseudoxanthoma elasticum (OMIM:264800)

Phenotype: White oral mucosal macule
A small circumscribed whitish change in the color of the oral mucosa that is neither elevated nor depressed.
Identifier: HP:0033026
Parent terms: is a Abnormal pigmentation of the oral mucosa
